# ERBB signaling pathway

Organism: Homo sapiens
Source: Harmonizome dataset GO Biological Process Annotations 2025
Set type: biological process
Association: gene-biological process associations from curated gene annotations
Measurement: association by literature curation

A series of molecular signals initiated by binding of a ligand to a member of the ERBB family of receptor tyrosine kinases on the surface of a cell, and ending with regulation of a downstream cellular process, e.g. transcription. (Gene Ontology, GO_0038127)

Genes (59):
TGFA NRG2 PTK6 PIGU MAPK1 VIL1 AKT1 HBEGF GRB7 PTPRR PTK2B BCAR3 ABL1 EPGN NCK2 SLC30A10 ERBB4 BTC SHC3 SHC1 BCAR1 ERBB2 EGFR GRB2 ERBB3
PTK2 PIK3C2A NRG1 HDAC6 STUB1 AREG MAPK3 CTNNB1 EGF IQGAP1 CUL5 BRAF EFEMP1 REPS2 CRIPTO3 PTPN11 ADAM17 MVP GAREM1 EREG SRC PLCE1 CPNE3 PLCG1 PDPK1
NRG3 KIF16B SOX9 ABL2 ERBIN PIGR PIK3CA SOS1 SACK1A

Link: http://amigo.geneontology.org/amigo/term/GO:0038127
